lyase activity
Arabidopsis thaliana, Gene Ontology annotations

Catalysis of the cleavage of C-C, C-O, C-N and other bonds by other means than by hydrolysis or oxidation, or conversely adding a group to a double bond. They differ from other enzymes in that two substrates are involved in one reaction direction, but only one in the other direction. When acting on the single substrate, a molecule is eliminated and this generates either a new double bond or a new ring.

Identifier: GO:0016829
Parent terms: is a catalytic activity
Child terms with annotated genes: protoporphyrin ferrochelatase activity (2); carbon-carbon lyase activity (124); carbon-oxygen lyase activity (159); carbon-nitrogen lyase activity (23); carbon-sulfur lyase activity (35); phosphorus-oxygen lyase activity (21); sirohydrochlorin ferrochelatase activity (1); nitrogen-oxygen lyase activity (1)
Aspect: molecular function
Further genes annotated only to more specific terms: 319
Evidence codes: IBA biological aspect of ancestor; IEA electronic annotation

Genes annotated directly (1):
- AT1G77060 (Phosphoenolpyruvate carboxylase family protein): enables, IBA

Genes annotated directly: enables, IEA (42):
ABA3 AOS AT1G31950 AT1G33750 AT1G48800 AT1G48820 AT1G66020 AT1G70080 AT2G23230 AT2G37140 AT3G14490 AT3G14520 AT3G14540 AT3G25810 AT3G29110 AT3G29190 AT3G29410 AT3G32030 AT4G20200 AT4G20210 AT4G20230 AT5G44630 AT5G48110 CRL DHDPS1
DHDPS2 FUM1 FUM2 GA1 GA2 SIRB THA1 THA2 TPS-CIN TPS03 TPS04 TPS10 TPS12 TPS13 TPS14 TPS21 TS1
